# Sunitinib

Organism: Homo sapiens
Source: DSigDB
Evidence: approved drug, ChEMBL activity

Targets (3):
- NOS3 (nitric oxide synthase 3)
- KDR (kinase insert domain receptor)
- FLT1 (fms related receptor tyrosine kinase 1)
